# chronic inflammatory demyelinating polyradiculoneuropathy

Organism: Xenopus laevis
Source: Alliance of Genome Resources disease annotations
Evidence codes: IEA electronic annotation

An autoimmune disease of peripheral nervous system that is characterized by inflammation of nerve roots and peripheral nerves and destruction of the fatty protective covering (myelin sheath) over the nerves. This affects how fast the nerve signals are transmitted and leads to loss of nerve fibers.

Associated genes (3):
- mmp9.2.L (matrix metallopeptidase 9 gene 2 L homeolog): marker via orthology, IEA based on MMP9 (Hsa)
- mmp9.2.S (matrix metallopeptidase 9 gene 2 S homeolog): marker via orthology, IEA based on MMP9 (Hsa)
- mmp9.S (matrix metallopeptidase 9 gene 1 S homeolog): marker via orthology, IEA based on MMP9 (Hsa)

Identifier: DOID:5213
Synonyms: chronic inflammatory demyelinating polyneuropathy; chronic inflammatory polyradiculoneuropathies; Chronic Inflammatory Polyradiculoneuropathy; Chronic Inflammatory Polyradiculopathies; Chronic Inflammatory Polyradiculopathy; CIDP
Parent terms: is a autoimmune disease of peripheral nervous system; is a polyradiculoneuropathy; is a demyelinating polyneuropathy
